# Nipah virus encephalitis

Organism: Homo sapiens
Source: Enrichr library Rare Diseases AutoRIF Gene Lists
Set type: genes associated with a disease
Resource: https://amp.pharm.mssm.edu/geneshot/

Genes (88):
- PRNT (prion locus lncRNA, testis expressed)
- ANG (angiogenin)
- GAN (gigaxonin)
- CD80 (CD80 molecule)
- IL6 (interleukin 6)
- MYC (MYC proto-oncogene, bHLH transcription factor)
- HPD (4-hydroxyphenylpyruvate dioxygenase)
- IRF1 (interferon regulatory factor 1)
- PREP (prolyl endopeptidase)
- EPHA7 (EPH receptor A7)
- MIP (major intrinsic protein of lens fiber)
- LGALS1 (galectin 1)
- ISG15 (ISG15 ubiquitin like modifier)
- CSK (C-terminal Src kinase)
- IL10 (interleukin 10)
- BCL2 (BCL2 apoptosis regulator)
- SARS1 (seryl-tRNA synthetase 1)
- CCL3 (C-C motif chemokine ligand 3)
- CXCL10 (C-X-C motif chemokine ligand 10)
- BID (BH3 interacting domain death agonist)
- MAL (mal, T cell differentiation protein (MAL blood group))
- BST2 (bone marrow stromal cell antigen 2)
- MIF (macrophage migration inhibitory factor)
- CD86 (CD86 molecule)
- MAVS (mitochondrial antiviral signaling protein)
- IL4 (interleukin 4)
- GALE (UDP-galactose-4-epimerase)
- NES (nestin)
- CCL4 (C-C motif chemokine ligand 4)
- ALCAM (activated leukocyte cell adhesion molecule)
- PIR (pirin)
- CASP3 (caspase 3)
- RAN (RAN, member RAS oncogene family)
- IL1B (interleukin 1 beta)
- CD63 (CD63 molecule)
- BTC (betacellulin)
- STAT1 (signal transducer and activator of transcription 1)
- OMP (olfactory marker protein)
- REN (renin)
- CD6 (CD6 molecule)
- CD40 (CD40 molecule)
- SERTAD1 (SERTA domain containing 1)
- FURIN (furin, paired basic amino acid cleaving enzyme)
- RND1 (Rho family GTPase 1)
- CD4 (CD4 molecule)
- RNF11 (ring finger protein 11)
- TG (thyroglobulin)
- BAD (BCL2 associated agonist of cell death)
- DLD (dihydrolipoamide dehydrogenase)
- GAL (galanin and GMAP prepropeptide)
- KY (kyphoscoliosis peptidase)
- HLA-C (major histocompatibility complex, class I, C)
- EPHB4 (EPH receptor B4)
- TRADD (TNFRSF1A associated via death domain)
- TNFRSF21 (TNF receptor superfamily member 21)
- SIGLEC1 (sialic acid binding Ig like lectin 1)
- INVS (inversin)
- TBK1 (TANK binding kinase 1)
- NUCLEOLIN (nucleolin multifunctional protein)
- CD68 (CD68 molecule)
- TRIM6 (tripartite motif containing 6)
- EPHA5 (EPH receptor A5)
- KIT (KIT proto-oncogene, receptor tyrosine kinase)
- EPHB2 (EPH receptor B2)
- TLR3 (toll like receptor 3)
- FOXP3 (forkhead box P3)
- IL2 (interleukin 2)
- TYR (tyrosinase)
- PML (PML nuclear body scaffold)
- MOK (MOK protein kinase)
- GPI (glucose-6-phosphate isomerase)
- MORC3 (MORC family CW-type zinc finger 3)
- CCL2 (C-C motif chemokine ligand 2)
- ATF4 (activating transcription factor 4)
- PALM (paralemmin)
- HRC (histidine rich calcium binding protein)
- IKBKB (inhibitor of nuclear factor kappa B kinase subunit beta)
- EFNB3 (ephrin B3)
- COIL (coilin)
- IDS (iduronate 2-sulfatase)
- CHAC1 (ChaC glutathione specific gamma-glutamylcyclotransferase 1)
- STAT2 (signal transducer and activator of transcription 2)
- GAPDH (glyceraldehyde-3-phosphate dehydrogenase)
- TSG101 (tumor susceptibility 101)
- TNF (tumor necrosis factor)
- CCL5 (C-C motif chemokine ligand 5)
- AP3B1 (adaptor related protein complex 3 subunit beta 1)
- TANK (TRAF family member associated NFKB activator)
